homologous chromosome pairing at meiosis
Homo sapiens, Harmonizome dataset GO Biological Process Annotations 2025

Link: http://amigo.geneontology.org/amigo/term/GO:0007129
Set type: biological process
Association: gene-biological process associations from curated gene annotations
Measurement: association by literature curation

Genes (32):
- SYCP1 (synaptonemal complex protein 1)
- SYCE2 (synaptonemal complex central element protein 2)
- PRDM9 (PR/SET domain 9)
- MEIOB (meiosis specific with OB-fold)
- RNF212B (ring finger protein 212B)
- FANCD2 (FA complementation group D2)
- SYCE3 (synaptonemal complex central element protein 3)
- SIRT7 (sirtuin 7)
- TEX15 (testis expressed 15, meiosis and synapsis associated)
- RNF212 (ring finger protein 212)
- C1orf146 (chromosome 1 open reading frame 146)
- MAJIN (membrane anchored junction protein)
- IHO1 (interactor of HORMAD1 1)
- SHOC1 (shortage in chiasmata 1)
- ZCWPW1 (zinc finger CW-type and PWWP domain containing 1)
- TEX11 (testis expressed 11)
- STAG3 (STAG3 cohesin complex component)
- C14orf39 (chromosome 14 open reading frame 39)
- TERB1 (telomere repeat binding bouquet formation protein 1)
- KASH5 (KASH domain containing 5)
- BAG6 (BAG cochaperone 6)
- HORMAD1 (HORMA domain containing 1)
- SYCE1 (synaptonemal complex central element protein 1)
- TRIP13 (thyroid hormone receptor interactor 13)
- MEI4 (meiotic double-stranded break formation protein 4)
- SYCP2 (synaptonemal complex protein 2)
- TEX12 (testis expressed 12)
- TERB2 (telomere repeat binding bouquet formation protein 2)
- P3H4 (prolyl 3-hydroxylase family member 4 (inactive))
- PSMC3IP (PSMC3 interacting protein)
- MND1 (meiotic nuclear divisions 1)
- ANKRD31 (ankyrin repeat domain 31)
